# Foxk1 (forkhead box K1)

Organism: Mus musculus
Source: TransmiR v3, ChIP-seq

Level 1: binding at a predicted promoter (7):
- mmu-mir-101c
- mmu-mir-5627
- mmu-mir-106b
- mmu-mir-25
- mmu-mir-5106
- mmu-mir-93
- mmu-mir-12191

Level 2: binding at a promoter supported by high-throughput data (3):
mmu-mir-6966 mmu-mir-6984 mmu-mir-707
